Organism: Homo sapiens
Source: Harmonizome dataset CCLE Cell Line Proteomics
Set type: cell line
Association: gene-cell line associations by differential expression of genes across cell lines
Measurement: protein expression by mass spectrometry

Genes (331):
KNOP1, HLA-C, LSM10, ZNF845, ZFP91, CD44, SPCS1, RXYLT1, MME, TEX30, SLCO3A1, COA6, COL3A1, KRT76, MAP3K3, MRPS18A, SLC35B2, DIABLO, RABL3, APOE, EFNA1, GTF3C5, TIMM9, TK1, CENPV,
CCDC137, AGPAT5, IL17RA, UGT1A6, TCHH, FAM107B, OTX2, ATP5F1D, ABCB8, PNMA5, TCIRG1, JADE3, TMEM205, GALNT6, AKT1S1, TPM4, MPZL2, NHLRC3, ITGB4, UGP2, RRAS2, MTMR3, DNAJC5, BIRC5, CPSF3,
LSP1, KANSL2, INTS10, COL5A1, PNPLA4, SET, DOCK10, LUC7L3, CHP1, GTSF1, PIAS4, RHOG, SGSM3, DOLK, MGST1, EMC1, TRAF3IP2, SLC6A15, ATP5PF, POLR1E, F11R, WAS, ARPC4, MAP4K4, HLA-DRB1,
STUB1, NIPSNAP1, HNRNPA2B1, DKC1, VPS26A, SEPTIN7, RECK, ENO3, RAB27B, HTT, XIRP1, SLC30A5, LAMP1, NENF, RFX2, TSPAN10, EIF4G3, TRIP6, ZDHHC18, RUBCN, GTF3C3, ALKBH1, POSTN, PIP5K1C, NCAPG,
UBE2B, COL7A1, MTHFD2, NT5E, TAF3, PLEKHH3, ALDH3B1, KRR1, SRGAP3, MED9, RBM3, TLE4, RFTN1, ACVR1B, TANGO2, ACADSB, XPO5, S100A14, DNM2, MAP4K2, HADHB, DMTN, YEATS4, ESPL1, CALCOCO1,
C1QBP, ERRFI1, REV1, MYL12A, HNRNPC, POLR3GL, ZNF770, PUS10, TMPRSS4, PUDP, HSPA2, C5orf15, DDX21, PRC1, PSMC1, LYRM7, SLC17A5, NDUFA13, SLC67A1, IBA57, CHCHD7, ERN1, COPRS, KANSL3, CAB39L,
RPS16, XPNPEP1, NOL12, CCT2, EIF1AX, DDX17, RHOT1, STON1, VCPIP1, PDSS2, UBE2D2, NOC4L, CDA, FIP1L1, PRR11, DNAJA2, POGLUT3, ACTN1, SELENOF, NDUFB5, EPB41, HNRNPM, FRMPD3, MYO1E, MAP2,
ZNF185, TRMT2B, SEC63, POLR2L, ARID5B, EIF3J, CTSL, CDC42, FARS2, MICA, FKBP4, ABHD11, VIRMA, RBM25, ZNF148, MRPL2, MED14, MRPS5, NSUN7, ZKSCAN4, NOS3, SORBS3, RGS14, FBRSL1, FDFT1,
NAA20, GDE1, SLC26A6, SBDS, ILKAP, UQCRQ, PKP4, MICAL2, ERAP2, OSMR, MICALL1, METAP2, BCL2L12, ANKRD27, MXRA8, KIAA0586, COLEC12, MVB12A, PSMA1, TSC22D1, LRRC47, DNAJB4, PDLIM2, NUP35, ZBTB3,
TENM3, HARS2, SUGP2, ARHGAP25, ELOF1, RAB31, RBBP8, RER1, TMCO6, PSMA3, ANTKMT, EHMT1, DHRS4L1, LAMTOR2, CTSD, KLHL22, UBXN4, RFK, ITGA3, CLTC, AJUBA, CAPN5, LARP4B, MRPL34, BAG3,
PPP2R1A, IFT52, SRSF3, TINAGL1, RSRC2, CBLB, SDCBP, DUT, AKT1, RHOBTB3, LARP6, PPCDC, RASA1, ATP1A4, TRMT61A, PMPCA, EML5, SYNRG, HLA-A, SELENOT, TRIB3, MYO19, ALKBH7, FABP5, PURB,
PPIP5K2, ESRP2, ARL6IP5, SP6, MSMO1, SMARCD3, CA1, KTI12, ASCC1, TFCP2, TMEM263, SCN11A, NAA50, SYNCRIP, PHB2, CPSF2, BNIP3L, GTF2H2, PRDM10, LAD1, HMGA2, TRIM38, PLAU, GOLGA7, NID1,
MOCS2, CFL1, ZER1, RAB9A, POT1, ABHD5, SLC38A2, S100A2, RHBDF1, COX16, KRT16, ZMAT3, RALGAPB, RBM27, RUSF1, LSM6, SYNGAP1, CCT5, ARHGEF17, TOMM40L, CCNK, RNASEL, RHOC, AMFR, SEC23B,
CEP350, NT5C3A, GTF3C6, PTPRA, VKORC1L1, PHC3

Gene list: NCIH1155_LUNG
Large Cell Lung Carcinoma cell line (Cancer Cell Line Encyclopedia)
Link: https://depmap.org/portal/cell_line/NCIH1155_LUNG
